positive regulation of transmembrane receptor protein serine/threonine kinase signaling pathway (GO:0090100)
Caenorhabditis elegans, WormEnrichr library GO Biological Process 2018

Set type: genes annotated to a Gene Ontology biological process

Genes (16):
- daf-11 (Receptor-type guanylate cyclase daf-11;guanylate cyclase)
- daf-4 (Cell surface receptor daf-4;Serine/threonine-protein kinase receptor;receptor protein serine/threonine kinase)
- daf-7 (Dauer larva development regulatory growth factor daf-7)
- dbl-1 (Protein dbl-1)
- sma-10 (Leucine-rich repeats and immunoglobulin-like domains protein sma-10)
- sma-3 (Dwarfin sma-3)
- sma-6 (Serine/threonine-protein kinase receptor sma-6)
- sup-17 (Disintegrin and metalloproteinase domain-containing protein 10 homolog)
- tig-2 (TGF-beta family profile domain-containing protein)
- tig-3 (TGF-beta family profile domain-containing protein)
- tph-1 (Biopterin-dependent aromatic amino acid hydroxylase family profile domain-containing protein)
- tsp-12 (Tetraspanin-12)
- tsp-14 (Tetraspanin-14)
- tsp-21 (Tetraspanin-21)
- unc-129 (BMP-like protein unc-129)
- unc-40 (Netrin receptor unc-40)
